Organism: Homo sapiens
Source: Enrichr library Rummagene transcription factors
Set type: gene sets mined from supplementary tables of open-access papers
Resource: https://rummagene.com/

Genes (24):
NANOGP1, SMC1A, TBP, EZH2, TCF3, SOX2, CTCF, MED1, JARID2, NR0B1, DBP, RAD21, TET1, SUZ12, KAT8, STAG2, STAG1, HDAC2, SMC3, NANOG, RNF2, MED12, REST, NANOGP8

Gene list: PMC4236720-ncomms6490-s7.xls-Table S2-Supplementary Table 6 Multiple ChIP-seq Experiments For A Single DBP DBP
Study: PMC4236720
